Organism: Homo sapiens
Source: DrugCentral

Targets (4):
- HRH1 (histamine receptor H1): pKi 6.18; gpcr
- SCN3A (sodium voltage-gated channel alpha subunit 3): pIC50 4.85; ion channel
- SCN2A (sodium voltage-gated channel alpha subunit 2): pIC50 4.85; ion channel
- SCN1A (sodium voltage-gated channel alpha subunit 1): pIC50 4.85; ion channel

Compound: azacyclonol
